# UAUUAUU

Organism: Homo sapiens
Source: miEAA, miRBase Seed family mature

microRNAs (1):
hsa-miR-4795-3p
